Organism: Saccharomyces cerevisiae S288C
Source: Gene Ontology annotations
Aspect: molecular function
Evidence codes: IBA biological aspect of ancestor; IDA direct assay; IEA electronic annotation

Genes annotated directly (3):
- MRPL15 (mitochondrial 54S ribosomal protein mL57 MRPL15): enables, IEA
- MRPL3 (mitochondrial 54S ribosomal protein mL44 MRPL3): enables, IEA
- RNT1: enables, IDA PMID:15766245; IEA; IBA

GO term: ribonuclease III activity
Catalysis of the endonucleolytic cleavage of RNA with 5'-phosphomonoesters and 3'-OH termini; makes two staggered cuts in both strands of dsRNA, leaving a 3' overhang of 2 nt.
Identifier: GO:0004525
Parent terms: is a RNA endonuclease activity producing 5'-phosphomonoesters, hydrolytic mechanism; is a double-stranded RNA-specific ribonuclease activity
